OVCAR3
Homo sapiens, Harmonizome dataset BioGPS Cell Line Gene Expression Profiles

Set type: cell line
Association: gene-cell line associations by differential expression of gene across cell lines
Measurement: gene expression by microarray

High expression (759):
LOC100505650, MAP3K14, SLC22A2, MCM9, SFTPD, LHX1, ZNF606, STARD3, PALM, S100A5, COL4A3, MYH7B, FBXO9, ERBB2, NIPSNAP3B, PGAP3, ZNF443, CCDC82, EIF4H, HRH4, MGA, PDXK, RIOX1, ALMS1, AATF,
KRTAP1-3, RALB, ZNF562, CCDC57, ZNF358, TUBA8, PFDN1, ACTG1, SFMBT1, DCAF4, LASP1, HCN2, ETV2, DBF4B, ZNF177, XCR1, PTGIS, SLC28A2, ZNF770, C8ORF60, SLC25A23, UMOD, DUSP8, ZNF257, EXO5,
COL4A4, PDZK1, MATK, KRT7, MADCAM1, LRP2BP, MGAT5, GRM4, CDH22, CDK12, RESF1, SLC25A10, ZNF665, ATG10, DENND6B, FTH1P5, DNM2, SLC66A2, EDC4, GNAI3, SIPA1, BAHD1, POLR2E, DNM1L, ZNF430,
SIM2, PLEKHA1, CRIP2, ZNF426, HCRTR2, CFP, LCOR, C1QB, PHF10, VEZT, LMNB2, SC5D, INSRR, KLRB1, IRGC, MAP3K6, FRMPD1, KMT2A, EPB41L2, ZZEF1, CARD10, NOP14-AS1, EDN1, MFAP3L, C1QA,
CDH16, NPIPB3, SYCP2, SPANXC, DHRS2, ZBED2, CELSR2, CDH6, TESK1, EDN2, FEZF2, ZNF415, HYAL4, ARL6IP4, LOC100127972, SH3GLB2, APPL1, CST8, GLI2, FAM182A, PLCB4, LOC440434, LDHA, INPPL1, CASC3,
STX11, TSPAN14, GNLY, DSC1, NF2, CFL1, NR2C1, ZNF137P, PCDH11Y, TMEM160, PLCE1, CDC42BPB, CRYBG3, ZNF141, AP3S1, FGF23, SGTA, INSL5, ACD, EHD4, SHANK1, FADS3, OR12D2, TRIM17, TRAM1,
REEP2, C1QL1, UBAP2, DIAPH2-AS1, VN1R1, GNA11, DMTN, THAP11, CDKL5, SMARCE1, DYNLT1, ASRGL1, PROC, ESR1, H4C2, HOXB5, FSTL3, SOX17, REEP1, MECOM, SYN2, TMEM74B, PSG3, AKAP5, MAL,
ADRA1A, POMC, TBL1Y, ELAPOR1, ZSCAN26, EPS8L2, DHRS9, KANK2, ZNF652, ZNF44, PNLIP, ESYT1, GNAO1, ZNF675, PADI1, TSC22D2, MELK, BEAN1, GPR75, ARL4D, YARS2, TNFSF9, NOVA2, COL17A1, KIF24,
MYBL2, SH3GL1, COX7A1, ANXA11, MED15, LILRA1, NMT1, C6orf47, ZNF160, RANBP3, DAGLA, PKMYT1, RHOG, GSG1, RAB11FIP1, HRAS, TASL, QKI, ZNF83, PSMC1, PINK1, KCNH1, ZNF225, MAPT, FMO6P,
AFDN-DT, CA7, NPBWR2, ADNP2, KIF18B, GNAT1, ZNF551, ZNF695, CRX, ZNF451, ZFYVE21, PRKAR2A, LOC100129648, MED1, KCTD17, ZNF667, SEC14L2, CAV3, PSG1, PCSK2, VASH1, FGF18, GEMIN8, PDE7B, SCN1B,
AGTR2, WNT7A, STAG3L1, S100A3, IGLV1-40, ZFP30, CCDC121, SIPA1L3, MAP3K9, CCDC81, BICC1, PHAF1, ZNF395, BRSK2, EIF4G2, FHL5, BPY2, TRBV10-2, ANKRD10, PCDHB8, GBX2, KAZN, FANCC, NUMB, PSMB1,
TNFSF11, CLOCK, ATP8B4, NUP93, CT62, SMG1, CDC14B, IKZF2, AP5S1, FCGR3B, LINC00260, ARPP21, CBX1, PTPRB, FKBP2, LRRC3, LOC440792, KCNJ10, GPR45, KCNAB3, HNF1B, GABRA6, PRPF31, HOXB7, ONECUT1,
TCP10L3, ATMIN, TPSD1, ADCY9, CHD2, WIPF2, NPY2R, CEP170B, NCLN, ACTN3, CLTA, CD160, NEURL1, CYSLTR1, MTCL1, MKI67, SUZ12P1, PDGFB, LLPH, TAPT1, GALR2, COL18A1, AHNAK2, PNMA1, EPX,
CEP152, APOL1, DAPP1, CD101, FOLR1, IL13, PSG9, PSG5, MPPED1, C1QTNF3, IDO1, CALB1, SERPINB9, TAOK1, ZNF780B, CLCF1, CAPRIN2, MYCNOS, NAT2, KCNC2, DENND3, OLFML1, ZNF208, ATP8B1, ADAMTS8,
DCTN2, GVINP1, ZNF271P, SUGP2, PDE4C, CENPB, CPB2, HOMER2, KRT4, SAE1, GNMT, PFKFB4, APOBEC2, PRPSAP1, ADCY10, CCT8L2, AMFR, SNRPF, RFX3, GTF2H3, TRAPPC8, NPAS1, SLC7A5, S100A2, RRP1,
ZNF492, SNAPC1, HGC6.3, ZNF185, MRPL41, ABCA6, FBXW12, PPP1R9A, DISC1, LRRC37A3, SEC62, MYO7B, SCGB1D1, SLC28A3, DAPK1, GZMK, ZDHHC18, CBR1, ERBB4, GABRB2, TASOR, C2, ZNF493, DPY19L1P1, PLEC,
BRPF1, HOXB6, PRR11, TMEM223, WFDC8, VCP, RASL12, DYM, TH, MUC2, GINS4, KTN1, TUBA1C, GCM2, ATP13A2, ZNF506, GUSBP3, OR2J2, RFPL1S, GARNL3, RBM25, ADGRF1, JADE1, PPP1R13B, GSTA3,
ZNF43, CDX4, BCKDK, GFOD2, AAMDC, SDK2, RIPK2, PBOV1, VHL, SLC26A3, OR7E19P, EZR, LOC441601, ZNF544, SNTB2, CYP4B1, NETO2, TTC9, MEIS1, TTPA, PRR5L, CFD, CSPG5, CLIC3, SH3GL3,
ADAMTSL3, ABCG5, AAK1, AZGP1P1, KRT5, GRB7, ZNF813, STATH, SLCO1B3, LIM2, CYP2A7P1, SLC25A22, KNL1, LY6H, GUCA2B, SCGB2A1, KPLCE, MBD2, SPDL1, GIPC1, DCC, TRIM44, REL, ZNF468, NSD1,
CACNA2D3, ATXN7L1, MAK, ZBP1, SLC26A1, STK11, PURA, CHMP6, LIN7B, CES2, OTUD7B, OR10H1, TRAPPC10, VTI1B, TP53AIP1, CD1E, EXD3, RPS6KA4, ZNF234, GSTT4, ZBTB44, GNG12, KIAA0930, DNAJC15, THOC7,
FOXH1, LCN2, SMS, BPNT1, S1PR1, NRAP, CELA3B, TCHH, POU3F1, DLX6, RIPK1, GRP, THNSL1, SGF29, NAG18, CARM1, GABRG3, FCER1A, PCSK5, RIC3, LLGL2, SLC66A3, ANKRD36B, GPLD1, LRRC37A4P,
INPP5A, OSR2, S100A4, CD70, MRPL33, SCT, NXPH4, TNFRSF12A, MAP9, ZNF140, MISP, ARHGEF10, USH2A, P2RY13, PLA2G1B, NANOG, HDAC7, IL18BP, SEC31B, ANP32A-IT1, CTNNAL1, LTK, MAS1, RNFT1, ENTPD2,
BIN1, H2AX, ORC3, DGKG, LOC389906, RNF126, OMD, KCNA5, FAM66D, ENTREP2, WNT2, FOXE1, CAMTA1, NRG1, CDA, TRHDE, HYMAI, PAX8, CDIP1, ADAMTS5, R3HDM1, FOLR3, NFATC2IP, TUBGCP4, LRRC59,
DYRK2, RFXANK, RNF130, RNASE6, BBLN, LONP2, TRPC2, MPG, CPB1, DTNB, PSMC3IP, SNTA1, PDE6H, PLA2G15, PPP1R17, B3GALT1, OPRPN, SETD3, FKBP6, H3-4, DLC1, HAND2, NPLOC4, GREM2, CYP1B1,
DUSP21, SLC3A2, NRIP3, MBD3, SMR3A, PNOC, H4C1, JPH2, PDZD8, SORBS3, CERS4, MKRN2, SPINT2, HCG4, H2BC14, HPN, PRG3, GRM7, ANP32CP, ITSN1, KLHL41, KCNJ14, PHACTR4, ZNF721, NAT8B,
CRP, DEFA6, KERA, SPN, ROGDI, FRAS1, NOSIP, FSHB, BRS3, PODNL1, MAPK9, KIR2DS4, HERC3, KRT36, TULP4, BRF1, MYL12B, OLAH, ZNF200, SKA1, ZFHX4, XRCC4, SLC36A1, CA6, PAGE4,
NUP98, ZNF696, IL12RB1, ZNF253, PLXNB2, KIF25, HAUS2, HEBP2, TMEM212, SCRT1, HPGDS, NEUROG1, TNFAIP1, GZMA, HOXB2, ZNF771, SMPX, KCNN3, KISS1, GFRA1, GMDS, C1orf56, RIBC2, UNC93A, HIF3A,
RPH3A, IAPP, RRP7A, MYH13, GPR37L1, DDR1-DT, LMTK2, CCDC177, IRAK3, FOXB1, H4C13, HTR2A, ANKRD2, FAM131B, ALDH18A1, CCAR2, VENTXP1, APCS, SSTR4, HMCES, PAF1, TTBK2, CACNB2, SCNN1B, TMEM185B,
BPESC1, GPR25, PSMD1, CSNK1G2, RPL39L, NEUROG3, SEPTIN8, ZPBP, FGF20, ITGB4, RPL23AP53, NEUROD1, HES2, TNP1, LTF, PSORS1C1, ZNF432, CPA4, MGC4859, NANS, MAG, GPR27, TRPV1, MAST2, LPA,
EPB41L4B, FLOT2, MARCO, LRP2, UBTF, BANF1, LEP, FGF8, S1PR2, SP4, NQO2, CLEC4A, CILP, OCM2, SFN, STAT5B, MFF, CDH9, ARHGAP24, VCAN, ZFPL1, SLC5A7, IFNA2, ZNF74, TMC7,
EIF5, SLC16A10, ELSPBP1, VCL, SMC4, KRAS, NUDT15, MAP2K7, THBS1

Low expression (396):
SLC4A1, STX12, TMEM59, GTF2B, TMED5, RNF44, ANKFY1, UBE2G1, NDUFS1, ADPGK, RCHY1, SMARCC1, AVL9, SLC38A2, GOT1, ARMCX6, SELENOF, UGGT1, PFKM, NECAP1, LRRC41, SSR4, MFSD1, BTG1, MLH1,
PDCD6IP, PHGDH, NFYC, MARCKSL1, UROD, UBE2Q1, LRRFIP2, EDEM3, CHUK, WDR12, FIS1, RABGGTB, ACADM, ARMCX3, PEX19, ARFIP1, PTP4A3, PRPSAP2, SRP19, AIRIM, TM2D3, TMCO6, COPS8, MRPL44, TIGAR,
NME4, UQCRH, COXFA4, SRR, ERO1A, ALDH9A1, LIPA, LRRC23, UBE2E1, M6PR, SDR39U1, EBP, POT1, UNC50, SCD, WDR3, PPP1R37, H2BC12, TMED9, ZNF747, FASTKD4, BANP, PIGK, DOK5, GLB1,
SLC25A38, ZNF821, CTNS, ZNF576, ANAPC10, STX6, SELP, TMEM186, NIF3L1, DDT, NT5DC2, KLK10, TSNAX, IFRD1, GOLT1B, TOX4, LYRM9, GALK2, EIPR1, PCYT1A, ACSM5, TP53, KIR2DS3, PLA2G6, SMG7,
COPS7A, MINPP1, SEL1L, GM2A, CDKN1A, ARIH1, OR6A2, CHEK2, CD3G, TBX2, ATIC, DEDD, SFT2D2, APTX, CCDC7, FCGRT, CA5A, MOSPD2, ZFAND6, ELOVL6, NDOR1, ACAA2, BCL6, PLEKHO2, ATF2,
LAMTOR5, SUPT7L, CBX4, DNAJB9, SNAPC3, ADIPOR2, PLCB2, TMCO1, CAB39L, POLR2H, FOSB, RAC3, FBXW11, TIMM9, GLRX, KDM6B, LAMTOR3, ATP6AP1, ZNF143, ATF6, GSTM4, TMEM33, HSD17B11, FPGT, STK16,
TM4SF5, ANGPT4, NPC1L1, E2F6, C2CD5, NCBP3, RECQL, RPF1, MYL5, NDUFA5, SLC25A28, ERCC3, MAPK7, P2RX5, SUPT4H1, ZNF277, LMBR1L, ATF4, CAMLG, IKZF5, OXSM, CCNG1, SMUG1, CCR7, NOC4L,
EFL1, GRAMD1B, IRF9, UBE2I, TRIT1, SNX1, SLC25A46, OXA1L, MST1, SSR2, MIS12, ANP32A, HEYL, PLEKHB2, CCDC47, COQ10B, GEMIN7, PSPH, CMAS, C1GALT1, TNKS2, RNF208, SDHC, METTL13, TMED3,
HK2, H2BC6, SAT1, BDH2, PMS2P5, SEC22B, IFT27, G3BP2, PSPC1, OPRK1, RAB6B, ELK1, FOS, PIGV, KLF2, NPM3, FLOT1, CREBL2, PAMR1, ALOX15B, TMPRSS11D, CLK3, MS4A12, H2BC12L, MAP3K19,
SPMAP2, USP21, H2BC10, C22orf46P, PROZ, EMC7, MRPS30, ADSS2, KCNJ2, TMEM39A, CNOT8, HSPA13, TRAPPC3, CDK11A, MRPL24, AP1AR, MAT2B, TVP23B, KRTAP5-9, PRTN3, ZC3H11A, EFNA4, FKBPL, SFXN1, LST1,
CHRNE, ATP4A, PVALB, NOP10, LDHB, RPS6KA6, SLC15A3, RPL15, TMPRSS6, TMEM135, SCAMP3, RIOK2, DCTN4, HS2ST1, FFAR3, SNIP1, LIPT1, ATP5PB, HOXC4, DROSHA, SERINC3, ZDHHC4, LINC00312, EIF1B, PFDN2,
WDR45, NCDN, ZMYM1, GRIK4, IP6K2, NOP2, STX8, STEAP1, EMC1, VPS33B, NLK, DAP3, MBTPS2, MRPL42, CYB5R1, SPTSSA, SEMA7A, CHI3L2, HOXC6, RNF167, MNT, TAF12, SLC12A6, ADIPOR1, ALG8,
FUCA1, ERLIN1, G6PC2, MYD88, SNHG32, TARS2, INTS3, SEMA4C, FAM13A, CBLL1, DHX8, GTF3C3, TREM2, TRAPPC9, STAT5A, ACP6, CHAC1, PLVAP, TTLL1, RPL13P5, ARPC1A, BZW2, DGUOK, UFC1, AMPD2,
SLC35E2B, GLOD4, CCDC51, IRF2, SEMA4A, PACSIN2, PI4K2A, LYL1, GPN3, GABARAPL1, SYT2, TPSB2, OR12D3, OXSR1, SLC35H1, RBM5, CPA3, FTCD, MPC1, PHF20, ZNF778, LAMP2, RNF5, MTO1, PCDHA5,
TCL1B, UBB, HBP1, DERL2, THOC5, PAX7, IRF8, PMPCB, GPT, SNX2, C1orf105, VIPAS39, ACTR1A, ATF7IP, LTN1, USO1, E2F4, PLA2G2D, REC8, TMX1, PPIP5K2, EIF4A1, YIPF2, PCYOX1L, GDAP2,
CCNB1IP1, APBA1, SENP3, H2BC9, SLC2A3, ASMTL-AS1, SLF2, HCRT, EHMT1, WLS, BCL2L10, DELE1, COPZ2, TMED10, GLRX2, ENTREP3, ACBD3, UTP25, BICDL1, YWHAE, MYOZ1
